ADRA1D (Homo sapiens): relations recorded in curated interaction databases

ADRA1D interacts with ACKR3 (IntAct) [PMID 28862946]; ACTA2 (IntAct/BioGRID) [PMID 18468998]; ADRA1A (HPRD) [PMID 15525470]; ADRA1B (IntAct) [PMID 14645668]; AMFR (IntAct/BioGRID) [PMID 18468998]; ANLN (BioGRID) [PMID 31586073]; AURKB (BioGRID) [PMID 31586073]; CASK (IntAct) [PMID 26617989]; CKAP4 (IntAct/BioGRID) [PMID 18468998]; CTNNAL1 (IntAct) [PMID 21115837, 26617989, 27382054]; CXCR4 (IntAct) [PMID 28862946, 29426850]; DLG1 (IntAct) [PMID 26617989]; DMD (IntAct) [PMID 26617989, 27382054]; DTNA (IntAct/BioGRID) [PMID 18468998, 21115837, 26617989, 27382054]; DTNB (IntAct) [PMID 26617989]; ELAVL1 (BioGRID) [PMID 19322201]; ERLIN1 (IntAct/BioGRID) [PMID 18468998]; ERLIN2 (IntAct/BioGRID) [PMID 18468998]; FLNC (IntAct/HPRD) [PMID 15525470]; GOPC (IntAct/BioGRID) [PMID 18468998]; LIN7A (IntAct) [PMID 26617989]; LNX1 (BioGRID) [PMID 22889411]; MAPK1 (IntAct) [PMID 26617989]; MAPK3 (IntAct) [PMID 26617989]; NOS1 (HPRD) [PMID 12184796].
ADRA1D interacts with PPFIA1 (IntAct) [PMID 26617989]; PPFIBP1 (IntAct) [PMID 26617989]; RNF123 (BioGRID) [PMID 29676528]; SCRIB (IntAct) [PMID 24550280, 26617989, 27382054]; SNTA1 (IntAct/BioGRID/HPRD) [PMID 15123239, 16533813, 18468998, 26617989, 27382054]; SNTB1 (IntAct/BioGRID/HPRD) [PMID 16533813, 18468998, 21115837, 26617989, 27382054]; SNTB2 (IntAct/BioGRID/HPRD) [PMID 16533813, 18468998, 21115837, 26617989, 27382054]; SNTG1 (HPRD) [PMID 16533813]; UTRN (IntAct/BioGRID) [PMID 18468998, 21115837, 26617989, 27382054].